Organism: Danio rerio
Source: FishEnrichr library Phenotype GeneRIF Predicted zscore
Set type: genes predicted for the term from their co-expression with genes already linked to it

Genes (82):
- grna (granulin a)
- ednraa (endothelin receptor type Aa)
- igf2b (insulin like growth factor 2b)
- lgals2a (galectin 2a)
- mpeg1.1 (macrophage expressed 1, tandem duplicate 1)
- hapln1a (hyaluronan and proteoglycan link protein 1a)
- gpr183a (G protein-coupled receptor 183a)
- dlx2a (distal-less homeobox 2a)
- tfec (transcription factor EC)
- hcfc1a (host cell factor C1a)
- cdc6 (cell division cycle 6 homolog (S. cerevisiae))
- ifitm1 (interferon induced transmembrane protein 1)
- fosl2 (FOS like 2, AP-1 transcription factor subunit)
- vegfaa (vascular endothelial growth factor Aa)
- fzd7b (frizzled class receptor 7b)
- urp1 (urotensin-related peptide 1)
- socs3a (suppressor of cytokine signaling 3a)
- snai1a (snail family zinc finger 1a)
- ror2 (receptor tyrosine kinase-like orphan receptor 2)
- egr1 (early growth response 1)
- cdc25b (cell division cycle 25B)
- smarcc1a (SWI/SNF related BAF chromatin remodeling complex subunit C1a)
- mmp14a (matrix metallopeptidase 14a (membrane-inserted))
- krt8 (keratin 8)
- znf503 (zinc finger protein 503)
- rac1a (Rac family small GTPase 1a)
- jdp2b (Jun dimerization protein 2b)
- timp2a (TIMP metallopeptidase inhibitor 2a)
- sdc4 (syndecan 4)
- gadd45ba (growth arrest and DNA damage inducible beta a)
- nanog (nanog homeobox)
- fzd7a (frizzled class receptor 7a)
- nocta (nocturnin a)
- plod1a (procollagen-lysine, 2-oxoglutarate 5-dioxygenase 1a)
- mmp14b (matrix metallopeptidase 14b (membrane-inserted))
- ctnnb2 (catenin, beta 2)
- vangl2 (VANGL planar cell polarity protein 2)
- serpine1 (serpin peptidase inhibitor, clade E (nexin, plasminogen activator inhibitor type 1), member 1)
- cdon (cell adhesion associated, oncogene regulated)
- tnfb (tumor necrosis factor b (TNF superfamily, member 2))
- rgs2 (regulator of G protein signaling 2)
- pard6gb (par-6 family cell polarity regulator gamma b)
- tbx18 (T-box transcription factor 18)
- spry4 (sprouty homolog 4 (Drosophila))
- tspan36 (tetraspanin 36)
- yap1 (Yes1 associated transcriptional regulator)
- mfng (MFNG O-fucosylpeptide 3-beta-N-acetylglucosaminyltransferase)
- ephb4b (eph receptor B4b)
- mcamb (melanoma cell adhesion molecule b)
- s1pr1 (sphingosine-1-phosphate receptor 1)
- pmaip1 (phorbol-12-myristate-13-acetate-induced protein 1)
- fzd2 (frizzled class receptor 2)
- tcf21 (transcription factor 21)
- havcr1 (hepatitis A virus cellular receptor 1)
- slc3a2a (solute carrier family 3 member 2a)
- boc (BOC cell adhesion associated, oncogene regulated)
- tnfrsf1a (tumor necrosis factor receptor superfamily, member 1a)
- klf4 (KLF transcription factor 4)
- smarca4a (SWI/SNF related BAF chromatin remodeling complex subunit ATPase 4a)
- ifi30a (IFI30 lysosomal thiol reductase a)
- snx5 (sorting nexin 5)
- mych (myelocytomatosis oncogene homolog)
- notch3 (notch receptor 3)
- lyn (LYN proto-oncogene, Src family tyrosine kinase)
- acvrl1 (activin A receptor like type 1)
- wls (Wnt ligand secretion mediator)
- mmp2 (matrix metallopeptidase 2)
- enpp1 (ectonucleotide pyrophosphatase/phosphodiesterase 1)
- gpc4 (glypican 4)
- mafba (MAF bZIP transcription factor Ba)
- smad5 (SMAD family member 5)
- cxcl18b (chemokine (C-X-C motif) ligand 18b)
- lpar1 (lysophosphatidic acid receptor 1)
- crispld2 (cysteine rich secretory protein LCCL domain containing 2)
- dpt (dermatopontin)
- npas4a (neuronal PAS domain protein 4a)
- msna (moesin a)
- crip2 (cysteine rich protein 2)
- jun (Jun proto-oncogene, AP-1 transcription factor subunit)
- hspa12b (heat shock protein family A (Hsp70) member 12B)
- hdac1 (histone deacetylase 1)
- dlx1a (distal-less homeobox 1a)

Gene set: synapse organization
